Cell type: Cancer stem cell, Pancreas, Pancreatic Cancer
Species: Homo sapiens
Database: CellMarker 2.0
Papers: Identification of pancreatic cancer stem cells. Cancer research 2007 (PMID 17283135) | Distinct populations of cancer stem cells determine tumor growth and metastatic activity in human pancreatic cancer. Cell stem cell 2008 (PMID 18371365) | c-Met is a marker of pancreatic cancer stem cells and therapeutic target. Gastroenterology 2011 (PMID 21864475) | Inflammatory and oncogenic roles of a tumor stem cell marker doublecortin-like kinase (DCLK1) in virus-induced chronic liver diseases. Oncotarget 2015 (PMID 25948779) | CD44: More than a mere stem cell marker. The international journal of biochemistry & cell biology 2016 (PMID 27640754) | p21-Activated kinases as promising therapeutic targets in hematological malignancies. Leukemia 2021 (PMID 34697424)
Tissue: Pancreas
Condition: Pancreatic Cancer

Marker genes (7):
- PROM1 (prominin 1): reported as CD133; experiment (PMID 18371365)
- PAK4 (p21 (RAC1) activated kinase 4): review (PMID 34697424)
- FLOT2 (flotillin 2): reported as ESA; experiment (PMID 17283135); review (PMID 27640754)
- DCLK1 (doublecortin like kinase 1): experiment (PMID 25948779)
- MET (MET proto-oncogene, receptor tyrosine kinase): reported as c-Met; experiment (PMID 21864475)
- CD24 (CD24 molecule): experiment (PMID 17283135); review (PMID 27640754)
- CD44 (CD44 molecule (IN blood group)): experiment (PMID 17283135); review (PMID 27640754)
